# RHOXF2 (Rhox homeobox family member 2)

Organism: Homo sapiens
Source: ChEA3 tissue library, osteoblast
Content: genes co-expressed with the factor in samples of this tissue

Co-expressed genes (300):
CASP16P, MAS1, SIGLEC10, ZNF326, UTP11, HLA-V, RASSF3, ESF1, ZNF835, NECTIN4-AS1, RBM47, HINT3, IFT54, AC073657.1, IGHVII-30-43, CSF2RA, CABP4, FAM153A, CTC-281F24.3, ZNF354B, RNF20, USHBP1, ELMO1, POU2AF1, HTR3E,
CTB-159G17.3, KPNA7, METAP2, GPR82, C22orf46P, SLC9A4, OR1X1P, RP11-231P20.2, PRAMEF7, HYAL4, EPB41L4A, C1orf115, GPATCH4, MEFV, TCF23, NET1, RP11-814E24.1, GDF11, PSMC3IP, LRG1, TMBIM7P, C12orf60, TVP23A, ZNF850, WDR43,
RP11-467J12.4, ITGAX, PIGP, ZC3H8, DCX, ZNF101, EIF4E1B, CEACAM22P, XKR4, DUX4L19, PTPN11, CREB3L3, MYT1L, TCEANC2, SLC5A5, LCK, MYO3B, NSRP1, C13orf42, VWA5B1, PALM3, SPATA21, BNIP3P28, ALG14, GUCY2EP,
GABRG3, ZSCAN5A, RHBG, ARHGAP11A, PARP11, LCN8, SAG, MORN3, SYP, DRC8, CYP4F11, TAF3, ALDH1L1, H2BC26, LAIR1, CACNG8, NSG1, ASPHD1, AL354828.2, OR4C3, CCR4, MARVELD3, IKZF3, GSG1L, GRIN2B,
RP11-566K19.12, RBM22P2, HIRIP3, XKR9, AC093826.1, MYOZ3, CENPB, ANP32A, ZSWIM9, CWC27, GXYLT1, SLC14A2, TRAK2, RP11-492D6.3, CFAP92, CYP4F8, NUDT16, FBXO48, YWHAQP5, SLC11A1, EPPIN, CDHR4, PLEKHA4, RPS6KA5, FBXW4,
HMGN5, MTURN, IGIP, CA14, SCIMP, RP11-483E23.2, DOCK8, CACNA1D, SSX2B, CDKL3, CHCHD7, SEC14L3, CCDC90B, ADIPOQ, AC007347.1, ABHD12B, FAM74A4, PRB1, DNAAF1, PNLIPRP1, TCEAL2, MTO1, CDH12, SLC16A10, CHRNA7,
NDUFAF6, SLC3A1, HNRNPA1P54, RP11-153M7.3, MROH7, CTB-134H23.3, KCNJ6, RP11-2I17.1, C1orf210, LIN28A, ARL5C, PCNPP2, LIM2, PHF14, DNTTIP2, LILRA5, IYD, LCN10, CLEC17A, TNFRSF9, AC131263.1, SSTR2, ACSL6, MACC1, HP,
CA11, UPF3B, DSCAML1, MCF2L2, PRSS27, RP11-486A14.1, AP4S1, PYHIN1, EIF5B, PABIR3, ANKRD62, ZC3H11D, AC073065.3, SPIB, LLPH, RASGRP3, PPIAL4G, MS4A10, MOGAT3, AF121897.4, WDR74, PKP4, STUM, RND1, PCDH11Y,
ELOC, EFCAB11, CNDP1, MROH5, FAM204A, AC243687.1, CCDC148, CFAP74, ADGRV1, RP11-216M21.1, IGHVII-20-3, KLHL33, SLC34A1, FUT1, GAB2, NPFFR1, FUT2, IGHG1, ADGRG2, SYNJ2BP, PTPN7, KIR3DX1, BTBD17, CEBPZ, ZNF283,
TAF15, APOBEC3A, PDCD6IPP2, MS4A7, ORC4, HTATSF1, MTFMT, RP4-701O16.5, RRP8, AC110926.4, SNX8, CTC-539A10.7, VSIG1, RP11-10O17.1, CCL5, ELAVL4, FAM135B, CIMIP5, CCDC13, SAMD4A, MAP3K13, HAMP, PITPNM3, MAP3K15, BTNL9,
SCN2B, UPB1, RP11-111M22.2, CCDC34, ANP32B, HNRNPA1P40, MRPL42, HBG2, RAB11FIP4, PSMG4, NFKBIB, OLA1P3, REDIC1, MOCS2, AC007040.11, BCL2L2, NUGGC, ASB3, SVOPL, CMSS1, RP11-169L17.3, APOH, ARHGAP11B, KLHL6, MYLK3,
SMIM10L1, TMEM45B, C9orf85, KCNJ5, LRMDA, ZBTB8B, A2ML1, ZC3H13, SLFN12L, RNFT2, INO80C, CACNA1F, OLA1P2, ROPN1B, TSR2, HMCN2, KIF3B, SACK1A, TTLL11, ZNF383, ZNF829, SLC27A5, FAM221A, ZNF707, SLC4A1
